# Rheaume Et al.Nat Commun.22 Retina Mouse

Organism: Mus musculus
Source: Enrichr library CellMarker 2024
Set type: marker genes of a cell type
Resource: http://bio-bigdata.hrbmu.edu.cn/CellMarker/

Genes (12):
Nr3c2, Crb3, Ckm, Tgfb3, Grb7, Urb2, Krt81, Steap1, Mrap, Slc16a9, Nab2, Plch2
